regulation of actin cytoskeleton organization
Sus scrofa, Gene Ontology annotations

Any process that modulates the frequency, rate or extent of the formation, arrangement of constituent parts, or disassembly of cytoskeletal structures comprising actin filaments and their associated proteins.

Identifier: GO:0032956
Synonyms: regulation of actin cytoskeleton organisation
Parent terms: is a regulation of actin filament-based process; is a regulation of cytoskeleton organization
Regulates: regulates actin cytoskeleton organization
Child terms with annotated genes: regulation of actin filament length (104); regulation of myosin II filament organization (1); regulation of actomyosin structure organization (53); regulation of actin filament organization (159)
Aspect: biological process
Evidence codes: IBA biological aspect of ancestor; IEA electronic annotation; ISS sequence or structural similarity

Genes annotated directly (1):
- RHOA (ras homolog family member A): involved in, ISS; IBA; IEA

Genes annotated directly: involved in, IEA (38):
- ROCK2 (Rho associated coiled-coil containing protein kinase 2)
- F11R (F11 receptor)
- CAPN10 (calpain 10)
- CDK5R1 (cyclin dependent kinase 5 regulatory subunit 1)
- TRPM2 (transient receptor potential cation channel subfamily M member 2)
- PDGFRB (platelet derived growth factor receptor beta)
- BAIAP2L1 (BAR/IMD domain containing adaptor protein 2 like 1)
- PRKCE (protein kinase C epsilon)
- HIP1R (huntingtin interacting protein 1 related)
- BST1 (bone marrow stromal cell antigen 1)
- PTK2B (protein tyrosine kinase 2 beta)
- BAIAP2 (BAR/IMD domain containing adaptor protein 2)
- DAPK3 (death associated protein kinase 3)
- CDK10 (cyclin dependent kinase 10)
- ITGB3 (integrin subunit beta 3)
- CORO1A (coronin 1A)
- RALA (RAS like proto-oncogene A)
- PEAK3 (PEAK family member 3)
- TAOK2 (TAO kinase 2)
- ESAM (endothelial cell adhesion molecule)
- ARHGAP18 (Rho GTPase activating protein 18)
- MTOR (mechanistic target of rapamycin kinase)
- CCDC88A (coiled-coil domain containing 88A)
- CDC42 (cell division cycle 42)
- IQGAP1 (IQ motif containing GTPase activating protein 1)
- HRG (histidine rich glycoprotein)
- DMTN (dematin actin binding protein)
- HCK (HCK proto-oncogene, Src family tyrosine kinase)
- TWF2 (twinfilin actin binding protein 2)
- ODAM (odontogenic, ameloblast associated)
- CRK (CRK proto-oncogene, adaptor protein)
- TESK1 (testis associated actin remodelling kinase 1)
- ARHGAP35 (Rho GTPase activating protein 35)
- IQGAP2 (IQ motif containing GTPase activating protein 2)
- RAPGEF3 (Rap guanine nucleotide exchange factor 3)
- CSF1R (colony stimulating factor 1 receptor)
- SMIM22 (small integral membrane protein 22)
- ABL1 (ABL proto-oncogene 1, non-receptor tyrosine kinase)

Genes annotated directly: involved in, IBA (21):
- ARAP1 (ArfGAP with RhoGAP domain, ankyrin repeat and PH domain 1)
- ARAP2 (ArfGAP with RhoGAP domain, ankyrin repeat and PH domain 2)
- ARAP3 (ArfGAP with RhoGAP domain, ankyrin repeat and PH domain 3)
- ARHGAP17 (Rho GTPase activating protein 17)
- ARHGAP44 (Rho GTPase activating protein 44)
- ARHGEF16 (Rho guanine nucleotide exchange factor 16)
- ARHGEF19 (Rho guanine nucleotide exchange factor 19)
- ARHGEF26 (Rho guanine nucleotide exchange factor 26)
- CIT (citron rho-interacting serine/threonine kinase)
- CLNS1A (chloride nucleotide-sensitive channel 1A)
- F1RSX1
- FAM3D (FAM3 metabolism regulating signaling molecule D)
- NGEF (neuronal guanine nucleotide exchange factor)
- RAC2 (Rac family small GTPase 2)
- RAC3 (Rac family small GTPase 3)
- RHOBTB1 (Rho related BTB domain containing 1)
- RND1 (Rho family GTPase 1)
- RND2 (Rho family GTPase 2)
- RND3 (Rho family GTPase 3)
- ROCK1 (Rho associated coiled-coil containing protein kinase 1)
- SIGLEC15 (sialic acid binding Ig like lectin 15)

Genes annotated directly: involved in, IBA; IEA (6):
- MLST8 (MTOR associated protein, LST8 homolog)
- EFNA5 (ephrin A5)
- ARHGEF15 (Rho guanine nucleotide exchange factor 15)
- RHOD (ras homolog family member D)
- SH3BP1 (SH3 domain binding protein 1)
- ARHGEF5 (Rho guanine nucleotide exchange factor 5)

Further genes annotated to more specific terms (148):
CCN2, CCL26, RSL1D1, ADD1, NCK2, MTPN, SNX9, GBA2, FHOD1, LOC110256054, C1H15orf62, WHAMM, SLIT2, ARFIP1, PFN2, CAPG, ARHGEF10, RAB40B, EDN1, GMFB, WASF2, TGFB3, MYO3B, RGCC, SVIL,
CDC42EP3, GPR65, TMOD4, TACSTD2, SYNPO2L, PHLDB2, BRK1, CFL2, CDC42EP2, PLEKHH2, EPS8, TMOD3, CTNNA2, CDC42EP5, WAS, CARMIL3, COTL1, HAX1, SMAD4, RASA1, SSH1, NF2, TWF1, CAPZA1, VILL,
MTSS1, WASF3, KANK3, SCIN, ARHGEF10L, PAK3, TGFBR1, VASP, BAG4, PLEKHG2, PLEK, FCHSD2, TMOD1, ADD2, PPM1E, LIMA1, FER, SPTBN1, HYAL1, CTTN, PIK3R1, AP1AR, ARF6, RHPN1, CRACD,
LIMCH1, CDC42EP4, F2RL1, CCL11, EVL, FERMT2, ACTG1, LMOD2, PROX1, PAK2, PDXP, KANK1, SPTBN2, SORBS3, GSN, CDC42EP1, LMOD1, ALOX15, ARPIN, BAIAP2L2, CAPZA2, CAV3, TSC1, ECT2, FRMD4B,
CSF3, SYNPO2, ABITRAM, TMOD2, DSTN, CGNL1, ARPC5L, FLII, INPPL1, CYFIP1, DBNL, PFN1, CYRIB, BMP10, CYRIA, NRP1, SSH3, HCLS1, LATS1, NCKAP1, ASAP3, A0A287AXW5, ARHGAP28, SPTB, LIMK1,
WASF1, ARFGEF1, KANK2, ARPC5, CARMIL1, KANK4, VIL1, PPM1F, RHPN2, CAPZA3, DNAI3, AVIL, CAPZB, RNH1, ARHGEF18, EPHA1, FCHSD1, DLC1, XIRP2, CYFIP2, LOC102159063, SSH2, NCK1
